Organism: Mus musculus
Source: Alliance of Genome Resources disease annotations
Evidence codes: TAS traceable author statement

Associated genes (1):
- Bmpr1a (bone morphogenetic protein receptor, type 1A): implicated, TAS PMID:16037571

Disease: Ebstein anomaly
A tricuspid valve disease that is a congenital heart defect in which the septal leaflet of the tricuspid valve is displaced towards the apex of the right ventricle of the heart.
Identifier: DOID:14289
Synonyms: Ebstein's Anomaly; Ebstein's anomaly of common atrioventricular valve; Ebstein's anomaly of right atrioventricular valve; Ebstein's anomaly of tricuspid valve; Ebstein's Malformation; Ebstein Malformation
Parent terms: is a tricuspid valve disease; is a congenital heart disease
